# positive regulation of germinal center formation

Organism: Rattus norvegicus
Source: Gene Ontology annotations
Aspect: biological process
Evidence codes: ISO sequence orthology

Any process that activates or increases the frequency, rate, or extent of germinal center formation.

Genes annotated directly (1):
- RT1-DMa (RT1 class II, locus DMa): involved in, ISO

Genes annotated directly: acts upstream of or within, ISO (4):
Tnfsf13, Tnfrsf13c, Tnfsf13b, Ada

Identifier: GO:0002636
Synonyms: up regulation of germinal center formation; up-regulation of germinal center formation; upregulation of germinal center formation
Parent terms: is a regulation of germinal center formation; is a positive regulation of adaptive immune response based on somatic recombination of immune receptors built from immunoglobulin superfamily domains; is a positive regulation of developmental process
Regulates: positively regulates germinal center formation
